Disease: Multifocal sporadic venous malformation
Species: Homo sapiens
Database: Orphanet rare diseases and associated genes
Identifier: ORPHA:714806
Parent terms: is a Multifocal peripheral venous malformation

Associated genes (1):
- TEK (TEK receptor tyrosine kinase): disease-causing somatic mutation(s), PMID:19079259
